Organism: Homo sapiens
Source: Harmonizome dataset GO Cellular Component Annotations
Set type: cellular component
Association: gene-cellular component associations from curated gene annotations
Measurement: association by literature curation

Genes (35):
- GGT6 (gamma-glutamyltransferase 6)
- EFNA1 (ephrin A1)
- GP1BA (glycoprotein Ib platelet subunit alpha)
- THY1 (Thy-1 cell surface antigen)
- GGT5 (gamma-glutamyltransferase 5)
- PRSS42P (serine protease 42, pseudogene)
- GGTLC1 (gamma-glutamyltransferase light chain 1)
- CD160 (CD160 molecule)
- TREH (trehalase)
- FOLR2 (folate receptor beta)
- HYAL2 (hyaluronidase 2)
- FOLR1 (folate receptor alpha)
- CD2 (CD2 molecule)
- NTNG1 (netrin G1)
- LYPD3 (LY6/PLAUR domain containing 3)
- NTNG2 (netrin G2)
- RTN4RL1 (reticulon 4 receptor like 1)
- GGTLC2 (gamma-glutamyltransferase light chain 2)
- CD59 (CD59 molecule (CD59 blood group))
- GGT7 (gamma-glutamyltransferase 7)
- GPIHBP1 (glycosylphosphatidylinositol anchored high density lipoprotein binding protein 1)
- MELTF (melanotransferrin)
- RHBG (Rh family B glycoprotein)
- RGMB (repulsive guidance molecule BMP co-receptor b)
- ULBP2 (UL16 binding protein 2)
- GGT1 (gamma-glutamyltransferase 1)
- ULBP1 (UL16 binding protein 1)
- CA4 (carbonic anhydrase 4)
- MDGA1 (MAM domain containing glycosylphosphatidylinositol anchor 1)
- EFNA5 (ephrin A5)
- PKHD1 (PKHD1 ciliary IPT domain containing fibrocystin/polyductin)
- GPC3 (glypican 3)
- RTN4RL2 (reticulon 4 receptor like 2)
- GAS1 (growth arrest specific 1)
- ULBP3 (UL16 binding protein 3)

Gene list: anchored component of plasma membrane
The component of the plasma membrane consisting of the gene products that are tethered to the membrane only by a covalently attached anchor, such as a lipid group, that is embedded in the membrane. Gene products with peptide sequences that are embedded in the membrane are excluded from this grouping. (Gene Ontology, GO_0046658)
Link: http://amigo.geneontology.org/amigo/term/GO:0046658
